# mir-130

Organism: Homo sapiens
Source: miEAA, miRBase Family precursor

microRNAs (4):
- hsa-mir-130b
- hsa-mir-301b
- hsa-mir-301a
- hsa-mir-130a
